dCMP catabolic process (GO:0006249)
Homo sapiens, miEAA, GO Annotations indirect mature

microRNAs (6):
- hsa-let-7a-5p
- hsa-miR-134-3p
- hsa-miR-26a-1-3p
- hsa-miR-26a-2-3p
- hsa-miR-4778-5p
- hsa-miR-7114-5p
